PD218236
Homo sapiens, Probes & Drugs

Targets (7):
- CA1 (carbonic anhydrase 1): biochemical pActivity 6.44
- CA12 (carbonic anhydrase 12): biochemical pActivity 7.19
- CA2 (carbonic anhydrase 2): biochemical pActivity 7.38
- CA4 (carbonic anhydrase 4): biochemical pActivity 6.61
- CA5A (carbonic anhydrase 5A): biochemical pActivity 7.15
- CA5B (carbonic anhydrase 5B): biochemical pActivity 7.15
- CA7 (carbonic anhydrase 7): biochemical pActivity 6.8
